Factor: BRD2 (bromodomain containing 2) (part 1 of 9)
Species: Homo sapiens
Database: GTRD 20.06
Method: at least one ChIP-seq meta-cluster of the factor in the promoter, -1000 to +100 bp from the transcription start site

Bound genes (24416):
NPL, HELZ, AFF2, NRG4, AC123912.1, KRTAP5-AS1, ENSG00000224441, C3orf38, MIR4505, PDX1, MIR4422HG, PNP, MIR4525, CDK4, MARCHF2, MIR3198-1, DGLUCY, AC097480.1, MIR5787, ZNF829, KDM8, ENSG00000270504, CEACAM21, EPHA1, AC009148.1,
ACACB, REXO1, GNB5, ZNF517, FBXO28, SARM1, SLC5A2, ENSG00000274547, EIF1AY, TRIP6, TOLLIP-DT, ENSG00000137843, ENSG00000269242, WASHC2A, CMKLR2, LINC00877, ENSG00000228404, C19orf38, MORN4, CCDC183, ENSG00000261886, WDR13, ENSG00000265168, KCTD5, ZNF875,
TDH, BRF1, NR2C2, USP9X, AL589843.1, MYRIP, OLFM1, ECHDC1, KHDC1-AS1, MATCAP2, GPATCH1, PRPS2, BCRP2, NUFIP2, ENSG00000230043, AC092535.4, CDKAL1, AREL1, MAP1LC3B2, ENSG00000259215, ZNF710-AS1, RTEL1-TNFRSF6B, UTP25, DUSP13B, RER1,
FAM20A, WDR38, CX3CL1, ZSCAN31, DSTYK, LINC01697, SPIDR, GAD1, SLCO3A1, ENSG00000213228, RAD21L1, AL122023.1, IQCH, UBE2Q2P1, STRN4, ENSG00000256951, SFT2D3, RPS26P31, XAB2, LINC02518, VPS26C, EGR1, LINC02434, SIX5, BRINP2,
ELF4, RECQL4, ISYNA1, LGALS9, MRPL14, MAPKAPK5-AS1, ENSG00000273571, AC092068.1, AP000936.1, AC016405.2, DCPS, PIGH, AC007603.1, TMEM267, ENSG00000242683, AC068790.6, HINT2, SERPINB1, INTS2, KNSTRN, AC087164.1, AC025370.1, DES, ENSG00000234062, MCAM,
ACVR1, STK17A, MT-TG, CASP1, ZKSCAN4, POLR2G, ENSG00000257921, GJB3, FAM177B, ZNF419, ENSG00000279821, NPTX1, ENSG00000274114, LINC01410, FUNDC1, ADAM15, LINC01549, ENSG00000256004, PDE1A, GRAMD1C, CT83, PGM2, SRPK2P1, ZBTB44-DT, GRB10,
PPP2R2C, LOC105372068, AL157937.1, AL161729.1, TRBV19, STX16, OPN3, KDM5A, PPP1R9B, RPS4XP11, ADPGK-AS1, RNU6-698P, ZMYND19, RPS27, ENSG00000266913, LINC02118, ENSG00000272734, MICOS10-DT, LRCOL1, NF1P6, ENSG00000233928, RNU6-1291P, KRTAP21-3, PGRMC2, EMC4,
AL138760.1, NSUN7, RNASEK, DNASE1L1, ATP6V0A1, PPP1R1B, ENSG00000249262, AC073842.2, ENSG00000248231, PIK3CB, PNPLA8, CYB5B, SLC39A10, AC027801.4, HCAR1, PCDHGB6, ASAH1, PRSS23, TMPRSS15, DTNB, ZFP28-DT, AC073389.1, LGI2, ENSG00000258691, PPP1R3E,
MYH10, DDIT3, RAP2A, IDI2-AS1, PPP1R12C, ENSG00000241907, CSDE1, B3GALT4, LOC100288001, MBD4, GRM7, FGF20, COMMD4, GPR150, GPD2, HIST1H3C, ENSG00000234008, ENSG00000260905, ENSG00000258677, DNAAF19, AL450263.1, SAC3D1, MUL1, ENSG00000272104, RPS10P11,
ANKRD46, SEC22A, ATXN1, FUZ, MYO1E, SNRPGP18, ENSG00000231909, ENSG00000277583, GSDMC, KANK3, TRIM59-IFT80, AC025580.3, KRT23, GK, MIRLET7A2, PITX1, MAFA, ILF3-DT, ENSG00000270419, MYO1B, SYTL3, ENSG00000229068, CSNK2A1, SH2D2A, LOC124901355,
AP3B2, PRLR, EBPL, BAG4, ENSG00000251508, RPL8P5, LINC03102, NDUFS4, HIST2H2BB, ENSG00000196096, DIXDC1, PHF8, AC011510.1, ANP32A, L29074.1, STARD9, ENSG00000281010, DLG2, NME4, MIR100, ENSG00000258704, SNORA70, INMT-MINDY4, AC074138.1, SRSF10,
MYO1F, GAS2L3, TMEM248, LINC01902, SH3GL3, AC104472.1, GAS1, CPNE2, AC091814.1, WDTC1, ENSG00000186184, HTATIP2, HADHA, KDM4C, TRIM61, NTAN1, AC097372.1, RIOX2, ENSG00000271048, U2AF2, EVA1B, LINC02693, MCFD2, AL359878.1, ALG13,
CHAF1B, AL121992.2, RNFT1, ARMCX1, SH3GL1, SREK1IP1, OGG1, ARMC12, SPATA41, SCN2A, SOX12, GCNT2, LINC01738, ENSG00000227946, WASHC4, AP000892.1, LOC101928924, REEP6, KAT8, GCK, LINC01278, ENSG00000172971, KRT17, LOC730668, AC091182.2,
ENSG00000259192, TFCP2, EBNA1BP2, EIF4ENIF1, OVOL1, AGAP1, PLA1A, AC090116.1, RAB30-DT, ZNF282, LINC02958, TCF25, TRMU, RPL5, CNDP1, ENSG00000220412, SLC12A1, ENSG00000271159, TADA1, ENSG00000250705, NUTM2A-AS1, DCTPP1, VPS33A, ENSG00000277599, MVB12A,
SNORA65, LRRC4C, NID1, HOXB7, SH3TC1, LOC101929305, ENSG00000270427, NGLY1, CHRM1, ATXN7L2, PIK3C2B, ENSG00000278013, NUDT2, BARHL2, GPSM1, ITGB8, PPP2R5C, PPTC7, LAMP2, CEP41, ENSG00000267858, ENSG00000257830, L3MBTL1, RN7SL202P, SDHD,
STN1, ACOT8, ENSG00000279271, CHLSN, PIN4, PANX1, ENSG00000269706, ZNF420, ENSG00000267533, KIAA0513, MAGI1-IT1, DNMBP-AS1, FGGY, MYO1C, VIM-AS1, ENSG00000215493, ENSG00000253100, CHST4, AL359397.1, ENSG00000256984, TMEM161B-DT, ATF4, IFI44L, MIR1244-3, ENSG00000267022,
NDUFA9, CLMP, TSSC4, ENSG00000258325, LAMTOR5-AS1, DYRK1B, TRPM4, ATP10D, C11orf97, SLC35A1, GGPS1, DENND1C, RIOK1, CCL2, BBC3, P2RX7, ENSG00000236255, AC118658.1, ENSG00000278997, JMJD1C-AS1, WT1, PLXNB2, ENSG00000228121, AC019131.1, HCAR3,
GLO1, LOC105376944, PLEKHA6, MMP28, LPP, RPL11, SNRPA, TMSB4Y, RAB11A, PARP6, ETV1, ZGRF1, NOP9, TBX1, APOC1, NR3C1, TGILR, PRXL2A, RFFL, STARD7, LOC124903523, LOC124902280, GPI, ENSG00000236307, ABCC1,
DET1, LINC01572, TSPAN9, CPLANE1, GLYCTK, CETN2, CDS1, ENSG00000254779, ZNF7, AC004895.1, MEX3C, SACK1H, ENSG00000280151, APOD, ENSG00000262920, PPP1CA, AC091173.1, PROSER3, POLG, EPB41L4A, RPUSD1, ENSG00000231856, DIAPH1, PSAP, RRP36,
ENSG00000279628, ENSG00000279163, NFKB2, MIR4736, ENSG00000251521, EOMES, ENSG00000283233, HIPK3, SNORA10, AC079414.3, ENSG00000261067, NANS, ZBP1, DCLRE1A, WIZ, BZW1, ZER1, BNIP3P9, NAB2, ENSG00000280183, AL121944.1, ACOXL, POU2F3, LOC105372321, ENSG00000268266,
RN7SL774P, OR7A19P, LINC00397, C1R, SNORD115-26, TMEM130, SPATA6, OSMR, ENSG00000243993, VMA12, PREB, AGAP2-AS1, SLC2A5, APBA2, DSCAML1, CHMP1B, DCAKD, BAZ2B, SGPP1, UNC5CL, MTRF1LP1, CYP11A1, ENSG00000267598, MPP7, C4orf33,
ENSG00000232807, EDA, IQCC, AC008567.2, MKRN2, NQO1, RAB3IP-DT, MIR4747, B3GALT6, CPNE8, FGFRL1, ENSG00000260239, ZNFX1, RTCA, AC006449.2, RAP2C, BARX2, AOPEP, MED6, ENSG00000239985, NABP1, PRPF38A, DNAH11, ENSG00000255327, B4GALT2,
AL158211.3, SUGT1P4-STRA6LP, MAP3K3, IGSF11, AC022140.1, BEX3, UBE2D1, LINC01426, AL109976.1, TEX261, RNU6-89P, DDX53, AC121338.1, SNX21, PRSS51, FGFR4, KIF5C, GAS6-DT, ENSG00000267517, TFG, ABTB3, LYPD4, PMS2P7, SPIN1, TMT1B,
ODR4, RTKN2, WDR76, PLA2G4B, ENSG00000272645, BTBD6, SNORD48, TYW1B, LRRC37A, ARHGEF16, AC009093.4, AC087752.4, WRN, TRAP1, CHRM3-AS2, HDGF, KTI12, ENSG00000279075, ENSG00000269755, LYN, MRPS5, AP5S1, ENSG00000248121, LOC645967, FO704657.1,
TSFM, FAHD1, ZNF561, ATP1A1-AS1, ENSG00000235072, ENSG00000230183, LOC107986494, CPEB2-DT, HES1, SETD9, ENSG00000267760, DPP8, SF3B1, RHPN1-AS1, ST6GALNAC5, BARX1-DT, ENSG00000278852, RGS22, TSNARE1, ENSG00000255568, AL121820.2, UBE3D, IKBKG, C11orf65, ENSG00000259655,
MIA3, ENSG00000270969, TBC1D8B, CD63, NKAPL, KLF2-DT, ENSG00000225969, RANBP1, LOC124903670, LOC107985101, CAMK1, AP1G2, LRRC51, ENSG00000259160, SLC49A4, ENSG00000245694, AL596325.2, RIN1, LINC03126, SOWAHC, NUP205, YAP1-DT, ATP1A3, LINC02454, CEP19,
DNAH1, TGFBI, EEF1A1P45, ENSG00000281676, SLC35F5, PHC3, AL391069.3, MCMBP, CDH18, ANKRD28, LRRN4, ENSG00000213061, AMPD2, PCOLCE-AS1, ENSG00000271163, FYB1, TMEM26, NEUROG3, GPR19, RPN1, MAEA, SPATA18, SLC35H1, AL596087.3, IGF2-AS,
MIEN1, LOC105378798, ZNF571-AS1, CLIP2, INTS12, MED22, UBR3, ERG28, ENSG00000229707, RBM39, WNT10B, LINC00310, OGFOD1, ENSG00000280054, WDR93, VCPIP1, ZNF345, MIR3646, CARD6, FAM131B, SPRY2, KLF7, CDK20, MSTO1, RNF170,
ARL6IP1, OTUD1, CCP110, ZFPL1, TTC9C, ZNF143, TMEM87A, PSKH2, DBNL, LINC02236, SELENOS, MIR4653, AL162231.2, ENSG00000260018, TIMM23B, ENSG00000261071, RGS7BP, RNU6-1141P, AC116351.2, ATP5F1B, ENSG00000226822, RBBP7, ERLIN1, LIMD1, AL353771.1,
NFX1, SCML2, CHMP6, EXTL2, ENSG00000264058, AL356055.1, LRRC74B, SNORA44, POT1, SCMH1-DT, SLC13A2, ASAP3, ENSG00000250174, AC015631.1, UFL1, GNA11, LINC02264, CD151, ZNF277, LRTM1, ELP3, RHOH, SCN8A, ENSG00000256448, ARMC5,
CCDC7, RFK, MIR150, ENSG00000272446, LOC613206, CDC42, MRS2, ENSG00000213036, PIGA, COPZ1, PIKFYVE, CNTROB, ELOVL2-AS1, WNT7B, KRTAP5-8, TMEM52B, ZFP57, LEPROTL1, ENSG00000248861, MIR520B, BICRA, NES, PRC1, DNAI4, LINC00607,
NFIL3, ENSG00000276089, RAD1, PEDS1-UBE2V1, UBE2V1, TMEM9B, SOBP, AP003680.1, PXYLP1, ENSG00000253569, ENSG00000249311, FOXF1, TH, RPL27, PIK3CA, ENSG00000250053, RDH8, MIR1322, BCAM, MTMR12, PSMB1, Z93930.2, ZNF121, ENSG00000263017, AC068189.1,
KLHL27, ATP23, CCDC97, CEMP1, TTC29, MAN1B1, CES5A, LOC112268411, ENSG00000258582, STX8, ENSG00000257808, SUMO3, CHSY3, RPS13P8, CCDC120, IRF2BP1, ENSG00000253379, LINC01888, GNA15-DT, RALGPS2, ENSG00000227910, SCARA5, ENSG00000249776, SNRNP70, DSC3,
CDH8-AS1, S100A11, PCDHGB3, PIWIL1, NDFIP2, NEDD9, DLX3, AC005387.2, DNAAF5, MOCS2-DT, ENSG00000280299, DMGDH, GABRB2, AMMECR1L, BMPR1AP1, KLF3, MTRF1L, AC073508.3, UBE2M, TTC14-DT, ENSG00000244573, DCDC2C, SH3BGRL3, LOC124902629, IKZF2,
CCDC32, VRK2, PAQR8, TRIM3, SYT16, SMAD6, HHEX, ENSG00000232412, MAPK9, CFAP52, ZIC1, TDG, ENSG00000255254, TNFSF9, SNX27, MTRF1, TLDC2, NFIA-AS1, ENSG00000270507, DGKQ, AL162391.1, PIP4K2B, KCNC3, SART3, AK8,
ENSG00000225760, NECTIN1-AS1, ACSM3, ZBTB16, VWA2, LOC124905067, PSMC6, ENSG00000227775, KIF1B, EML2-AS1, HIGD1AP13, FILIP1, C4orf51, ZNRF1, PSMB9, STAM, GPM6B, RNPC3-DT, MYO5BP2, ENSG00000259692, ENSG00000237637, SLF1, AC020765.2, KIF11, RN7SL749P,
ENSG00000237092, LOC100533727, PRDM10-DT, DPP7, SKOR1-AS1, AL513190.1, PLEKHG7, SUGP1, AP000894.4, ENSG00000213904, PRELID3BP5, SKIC2, ENSG00000267685, BEND6, HINT1, CLECL1P, AC084083.1, AL449423.1, IGF2BP2, AL162400.1, DONSON, UBE2G1, RNA5SP158, SEPTIN8, LOC105374328,
ENOPH1, PTK6, IGLV1-47, PATL2, ENSG00000232022, LAMB2, COL25A1, NFATC3, RHBDF1, LUZP4P1, NIPSNAP3A, ENSG00000228196, PAWR, AC087623.1, ALG11, SBF1, LRP11-AS1, CHIC1, SACK1B, SLC52A1, FCGRT, UPP2, RPLP0, CUX1, SLC6A17,
RABGAP1L-DT, SATB2, PIR, TNFRSF25, ENSG00000274798, TRIP11, IGDCC4, ENSG00000262488, ZNF778-DT, ENSG00000279601, ATP2A1-AS1, AL136501.1, EIF2AK4, JUNB, UROD, SNORD12B, ENSG00000229862, UBB, FAM124A, VHL, ENSG00000241439, ENSG00000256646, FRYL, LINC00851, H2AC13,
SRSF2, INSL6, HS1BP3, COX7C, VTRNA1-1, IFT81, MARK2P5, CMTM6, CD80, ERN1, ENSG00000223653, R3HDM1, AL662791.1, PCDH10-DT, CHMP4A, RN7SL464P, SNORD115-28, GCFC2, AC011498.1, GPATCH2L, LCORL, MCTS2, ENSG00000250309, ENSG00000229666, TPT1P5,
LOC105374171, NUP160, SCNN1B, MPHOSPH10, INHBE, NOP53, ZBTB4, G0S2, AC015574.1, HIPK1, FBXW2, TRAPPC4, LRCH2, RNA5-8SP4, KIDINS220, FKBP7, ENSG00000230555, THAP5, ACOX3, MT-TW, FAM162B, KIF23-AS1, PTRHD1, ENSG00000229143, ENSG00000258592,
PGRMC1, RNU6-993P, ENSG00000213650, ENSG00000272617, RPL31P33, PCDHB4, CRTC2, BCORL1, CD63-AS1, TMEM220-AS1, SAPCD2, KCNK6, PUM2, KCTD21-AS1, BISPR, AL672277.1, BRD7, ENSG00000238041, LMTK3, ENSG00000214144, DNPEP, PHPT1, AL512288.1, CALR3, COL16A1,
IFFO1, ZNF292, ZNF45, RNF114, CACHD1, BRINP3, MYL9, FAM86GP, LOC100128906, CDC37, CLEC4OP, HADHB, ENSG00000255401, ACAP3, RNA5SP412, PTPMT1, AL136115.2, WDR33, MIR210, MIR148B, SLC35B2, DIABLO, ZNF22, ENSG00000275131, RNF115,
DCLK2, WWC2-AS2, LINC01998, PPP2R5E, CASD1, ZRSR2, ZNF599, ENSG00000274225, RNA5SP162, ENSG00000280363, RPL6, TARBP2, LINC01291, DTX3L, CPLX2, AC004803.1, H2BC15, PEBP4-AS1, GOLGA2P5, OPLAH, SNORD84, ENSG00000226659, MIR380, ENSG00000273784, FBN1-DT,
ABCA1, DCTN2, LOC101927557, ADSS2, UBE2Q2P7, CCDC80, CYB561A3, LEO1, SPTSSB, AL355303.1, SLC12A9-AS1, MYOF, CCNJL, GIN1, MSH2, RPSA, SNORA3A, SHROOM2, MTERF1, AP005328.1, ENSG00000237980, SNX33, KCNA2, CES4A, JARID2-AS1,
UBE4A, STOML1, MAMSTR, PDE8A, NGEF, SNHG11, ENSG00000278944, ENSG00000236440, FOLR3, CLK3, TDRD3, MAVS, ABCD4, MYO15A, NUTF2, ANKRD13D, ENSG00000253606, JPH1, NPHP4, HNF4A-AS1, NOMO3, NDUFB2-AS1, ENSG00000227295, MAGEA11, DNAH6,
JAG1, LINC02550, IRX1, ZNF443, DBF4, AL451137.2, SNX25P1, IQCH-AS1, ZNF502, TMEM219, NOX4, HMCN2, ENSG00000151067, MIR548AL, SYBU, POPDC3, MIR7845, POU5F1P4, HCN1, UBE2G2, FLNC, DCDC2, ENSG00000242915, ASTILCS, AL160408.4,
SH3KBP1, ENSG00000236347, SPSB4, TMEM109, SCAPER, TNFSF12-TNFSF13, LINC01348, MIR4466, ENSG00000260774, CLPS, GREB1L-DT, ACTN4, DDX59-AS1, AC211433.2, LOC100130357, RECK, LOC107984010, DEFB133, ENSG00000239828, ZNF347, ZFC3H1, ENSG00000277981, ZBTB25, ENSG00000224647, FAT1,
PEX5, COA4, SCYL1, ADAM23, CLPSL2, PDGFC, CLDND2, SGMS2, CH25H, CREM, C1QL1, PGK1, ATF2, SNORD114-22, ALG12, RPL31, IFT140, CTSB, SH3YL1, LOC124904381, SEZ6, ZFYVE1, HOXC12, ELAVL2, PANK1-AS1,
KIFC1, EHF, RPL32P27, GNG7, AEN, LINC01585, URAHP, RTN3, ASRGL1, MANSC1, AL451007.2, AC009118.2, MRPL28, AC012157.2, AC010319.3, HNRNPH2, CBX1, TADA2B, RCN1, LIN9, EMC8, AC092747.1, ENSG00000272556, LYSMD1, PLAT,
LOC105376805, NPAS2, SUMF2, HECW2-AS1, STXBP2, NRIP3-DT, GAS1RR, ZMIZ1-AS1, PCYT1B, PYCR1, ENSG00000241228, MIR3913-2, SNRPD1, SYNJ1, FLNB, ZNF415, CPEB4, MTA1, PDPK1, PODNL1, GNA15, RN7SL371P, BABAM1, ENSG00000229167, ZNF764,
AC243965.2, RN7SL418P, TRGV5, ENSG00000197692, JAKMIP1, LOC101930100, LINC02199, XIST, AC011933.4, ENSG00000228274, ENSG00000276680, MADCAM1, ASXL2, RAB12, CCNE1, RN7SKP92, ENSG00000249494, COLGALT2, TSPAN14, AC084346.1, ENSG00000226580, IGF1, ENSG00000255121, EMC6, FBXO34,
ENSG00000197912, NR1H2, TAF7, MIR4727, ARHGEF40, ITGAE, TRIP10, SNHG16, DNAAF8, PYROXD1, ENSG00000229694, GTF2IP1, WDR83OS, MAK16, COMT, ZNF772, SLC35A4, AC083806.3, SNORA63B, WDR62, RIPK4, ATPSCKMT, LINC00327, ZNF10, NFATC1,
RNVU1-18, KRTAP4-8, TFAM, CABP1-DT, VAT1, CAPN1-AS1, NPHP3-ACAD11, OR56A1, LOC105372558, FAM218A, CCDC152, FN1, HMG20A, SLC6A19, ENSG00000226261, ENSG00000276949, WAPL, VOPP1, PAEPP1, SEMA3A, MIR345, CHMP2A, VPS36, RASD2, AL162591.2,
CCT6B, NOL3, SURF4, PRKRA, ENSG00000250613, SSTR5-AS1, PSD3, MIR3154, ENSG00000267188, NTN4, RAET1E-AS1, ZNF488, ATF7IP2, SLC2A9, PRAG1, OVOS2P, XRN1, NCOA2, TGOLN2, SNW1, ENSG00000227589, ERCC5, MCIDAS, STING1, PRMT2IP,
DCTN3, AL136361.1, FSD1L, MIR518C, OTUD6B-AS1, GTF3C4, SETD4, NSD1, DKK1, LIMK2, KCNG3, ARVCF, FOXM1, SMOC1, ZNF843, AC116021.1, MRNIP, NR1D2, MAP1S, NTRK1, SIGLECL1, DSG1, RNU6-709P, ENSG00000236008, AP001267.2,
FOS, YTHDF1, ALKBH2, HEATR5A-DT, WDR1, NUBP2, EIF4A3, AC026726.1, AC008635.1, ENSG00000228709, AC126178.1, ROBO1, KLRK1, ENSG00000253290, GOLPH3L, PTPN7, ZNF578, LGALS3BP, ENSG00000250159, XYLB, AIRIM, ZNF284, KCNJ2, PDLIM4, FARS2-AS2,
EFHD2, FASTKD3, CUTC, DELEC1, NOAZFP, CD274, LINC02539, AC012213.4, ENSG00000237945, ZNG1E, PIN1, NBPF14, MACROD2-AS1, FXNP2, ESYT3, MCM8, OSGEPL1, NCCRP1, ILDR1, ENSG00000259869, AL022724.2, SLC25A12, ATE1, SNORD63B, ZGPAT,
ARAF, ENSG00000244313, SNORD38B, PCDH20, VTCN1, AC135012.2, PARP2, TBCCD1, JUN, OR3A4P, GBE1, NAGPA-AS1, RN7SKP190, MYRF, RPL23AP7, MYO19, LINC00261, PRR19, ENSG00000279641, CERS2, LOC105370921, KCTD19, ZNF256, ENSG00000225975, XPOT,
LDC1P, ENSG00000231937, MTMR3, CLCN6, DSP-AS1, LINC02983, LINC01762, AMD1, MORC4, OGFOD2, ZNF423, ADAM8, CSGALNACT1, TAF10, NDUFC1, NPPA-AS1, GCC2-AS1, TCAP, COX19, ENSG00000230558, UCP3, SINHCAF, QTMAN-AS1, RPL13P4, APCDD1L-DT,
KAT14, MIR548XHG, BMS1P4-AGAP5, AP005899.1, ZBTB7A, RPLP0P12, LINC01451, SH2D5, ZW10, DRAP1, KDM4B, BBS5, TOP1, FAR1, ARHGAP40, ITGB1-DT, ADGRB2, TRGV4, ENSG00000269019, ENSG00000255326, SPART-AS1, ENSG00000258620, DENND6B, CASC3, HBG1,
ENSG00000243491, EDEM2, COX6CP5, C2orf92, HOXC13, ARL6IP6, GPN2, SPTB, NBR2, NSFL1C, TBC1D8, AC091153.2, ZNF700, LINC02009, DYNC1H1, ENSG00000233902, KDM7A-DT, CCDC86, SPATA33, USP16, LINC02730, ENSG00000259953, ENSG00000277782, RASSF6, CLIC4,
ZNF593OS, AC009269.5, RNASEH1-DT, SV2C, RMDN3, SLC1A7, MOB4, CGRRF1, HPCAL1, ANKRD36BP2, MRPS18A, IL23A, STAT2, SDHAF2, PLPPR3, SDSL, LINC02112, CREBL2, DAGLB, ENSG00000226415, TAPT1-AS1, RNY4, MIR3189, PAWRP1, HEXD,
ENSG00000248288, ENSG00000228737, SIRT4, IGFBP6, TMSB4X, FAM87A, ENSG00000281674, AC004053.1, MISFA, MIR222, CYP2F1, GGA3, FAM81A, SLAIN1, ADAMTSL2, ALOX12P2, UBXN6, AC025437.4, FN3K, MYL12-AS1, ENSG00000256950, TMEM187, SULF1, ENSG00000223595, ARL6IP5,
MARCKS, DEDD, FANCE, ZNF516-DT, ZNF444, PLCB3, ZNF664, TXNDC12, QTRT2, UXT, TM4SF1-AS1, ZNF667-AS1, VSTM5, PPP1R3D, MAP3K1, RHBDL3, ASB9, CYP1B1, LINC00491, C19orf73, RN7SL2, PPCDC, CDK10, GSTO2, SAPCD1,
LSP1, PDZRN3, AP005137.2, AP001160.2, FLVCR2, U8, CASC23, LOC105372480, PHF2, RN7SL824P, THYN1, TMEM47, LINC00472, NBPF11, ASPSCR1, ENSG00000233937, HPS5, MACF1, SNORA50C, HSP90B1, ENSG00000230290, AC008676.1, TEX14, PTCD1, OTOG,
PLLP, HIP1R, RNA5SP481, LOC105371773, YAP1, PAX8-AS1, MIR6782, TTC39B, KCNJ3, ENSG00000226756, MGC12916, ZNF236-DT, ENSG00000253563, TMEM120A, ENSG00000278217, ENSG00000265853, AMER1, NSMCE2, RLIG1P1, HLA-C, RNF103, TMEM231, ENSG00000250853, H2BC26, RBPJ,
PHF3, SYNC, RAP2C-AS1, GABRQ, RNFT1-DT, LOC124904553, PILRA, NPRL3, EML5, TMCO1, LOC107986178, SEPHS1, NR1H3, AC097451.1, TMEM184B, CTDSPL, ABHD5, ENSG00000186466, MTPAP, CREBRF, PDIA3, MCF2L2, NAA30, ENSG00000273340, MXD4,
ZNF300, ENSG00000230570, ENSG00000250039, MEIOC, ENSG00000234695, POLR3H, ENO1, ZNF496, AC087239.1, TBC1D19, ENSG00000236862, AL450267.1, TTC41P, BTN2A2, ACTR2, NEK10, AC016383.1, ZDHHC18, GS1-24F4.2, KBTBD11-AS1, TUT4, FAM228A, ACP3, AC011473.1, SNORD117,
DLL3, SLC16A6, UTP3, AL157762.1, LRRC49, PRPF40A, DDX50, ENSG00000231468, TIGAR, RN7SL268P, BTN3A2, C2orf15, DGCR11, AC011495.2, MED27, STK35, PTGES3L, RNU6-40P, ITM2B, H2BC3, ERGIC1, LINC02293, ABL2, KLF2, ENSG00000283577,
PLAC1, DUX4L18, FAM222B, SLC34A1, PSMB7, DNAJB14, MOB1B, PER1, ENSG00000271484, SUMO2P13, PIGQ, STRAP, SUV39H1, RGS4, AC091096.1, RNU6-430P, TBC1D9B, SMARCC2, ARHGAP19, ALDH1L1, DUSP5, EXOC1, DCUN1D3, NDNF, PCNX2,
AC005537.1, TMOD4, ATN1, DXO, RABEP2, RND1, GMEB2, ZNF26, SSUH2, CRELD1, ADRA1A, ZNF583, MAPKAPK5, ENSG00000270804, RBM28, LINC00547, ENSG00000258955, PPP1R37, ENSG00000265451, CDC25B, ENSG00000215006, RPS8, TRAK1, AL137856.1, CAPN1,
OSR2, ANKS6, COMMD3-BMI1, AC016700.3, POFUT1, PLCG1-AS1, STXBP5-AS1, S100PBP, SMIM10L2B, AIMP2, CNGA1, NEK7, PLOD3, ETAA1, USP40, CHST6, ENSG00000270513, GAREM2, MARF1, ENSG00000232081, ZNF84, TRIML2, SPECC1-DT, AC112484.1, ENSG00000259788,
WBP1, PML, PRDM12, SAP30BP-AS1, SMG8, HOTAIRM1, FBXO41, CTSO, CACNG7, EDN2, SCRN3, LSM1, TPRXL, MLF1, ENSG00000225392, CELF2, SERPING1, ZHX3, SERPINA1, TRBJ2-2, AMPD3, VAMP2, CHCHD2P1, PIGN, ENSG00000249981,
ISM1, ARL13B, SOX17, IDH1-AS1, PPP1R11, SOSTDC1, PLCD3, WHSC1L2P, MAP1B, AC008753.2, ENSG00000251619, MOSPD2, LILRA1, FAM86B3P, CFAP77, BCAR3, MIR6790, TNFRSF10B-AS1, TMBIM4, UPF3A, TEAD3, SPEN-AS1, ZNF835, ENSG00000279048, CYYR1,
ENSG00000261485, POLN, LINC02458, LACTB2, HBEGF, ENSG00000225112, JPH2, FAM193A, LINC02897, LRRC17, ASH1L, CASP6, MRAS, AC084036.1, EPHA2, BX284656.2, AP2S1, SHISA6, BRSK1, GAS7, SEPTIN12, ME3, APOA5, FAM114A2, TNNI3,
ZNF449, TEKT2, PXDC1, MCMDC2, TRBV12-2, AC026458.2, TMC7, LOC102723971, NKAIN4, AC004691.1, ENSG00000236018, MAGI2-AS3, C9, COPS7A, MDM4, CDH24, AL513211.1, AC099329.1, STXBP4, AC008406.3, TMEM59L, C8orf34-AS1, HNRNPC, CUL2, AC007686.3,
PRORSD1P, ENSG00000238058, KCNA3, ZNF212, ENSG00000278026, ENSG00000279126, SLC38A12, ENSG00000229931, LOC105369306, FCRLB, WNT6, AGA, SCN3B, CFAP20DC-AS1, ANAPC2, NFIX, MYL12A, ENSG00000267314, SP140L, FAM219A, RN7SK, AC007879.2, COL11A1, RNU6-789P, ENSG00000270234,
UBE4B, IMPACT, KPNA6, PEX16, SPECC1, ACTR3B, VKORC1, RNA5SP174, FNDC3A, ATF6-DT, JAK2, NTRAS, STATH, LOC105373223, FTCD, RHOB, ENSG00000275630, MNS1, SRGAP2C, ZNF295-AS1, GK5, SHISA4, MMP24OS, RPL27A, FXYD6-FXYD2,
LOC105376060, AVPR1B, ZNF785, SEMA6A, GBF1, TOMM6, BIRC8, ENSG00000227803, ENGASE, ENSG00000230124, LINC00200, SLC25A17, CFL1, AL139161.1, DENND4B, SDC4, MIR4515, CAMK1G, ENSG00000262481, ENSG00000259132, MPHOSPH8, LINC01359, NPTX2, ATCAY, LINC03007,
EDNRA, FOSL2-AS1, ENSG00000186301, DENND4A, DISP1, RNU4-73P, GLI3, PYM1, ENSG00000201581, LINC02050, LPGAT1-AS1, LINC02731, S100A14, LIN7A, ENSG00000250997, RPS2P52, AL121672.1, FEM1A, TACC3, LINC02722, CAPN12, ENSG00000184220, TOP2A, U47924.2, DAZAP1,
KIF13A, ENSG00000269514, NLGN1, SMARCB1, EXOSC3, SHANK2, OR10J2P, LINC01133, FOXRED2, AC007563.2, IL6, LINC02285, ST6GALNAC2, ENSG00000214301, PCK1, GRHL2-DT, ZNF74, SLC25A24, STK3, PIRAT1, NMU, ENSG00000273112, GNG11, TMPRSS11E, RAI14,
SLC2A13, ENSG00000267048, HYMAI, NAP1L4, ENSG00000283663, ENSG00000258995, SEMA4C, SBSPON, IL1R2, ENSG00000279152, PFKFB2, RNU5E-1, NAV1, TUBGCP5, RXRB, LNCOC1, KCNB2, TUBGCP4, NRBF2, LINC02870, AC105020.6, ZNF624, CAPN8, PCED1A, TCF24,
ZSCAN32, RNA5SP85, KAT6B, SUPT3H, ENSG00000257800, ISG20L2, BEAN1, ENSG00000197182, ZNF92, ENSG00000253639, CHRNA4, ENSG00000259409, ARHGEF10, RWDD2A, ENSG00000265818, HOXC10, AC012306.2, PACRG, AC084125.1, ZC3H14, IL5, RPS4X, CGAS, RSRP1, PRR16,
SGTA, STXBP1, P4HA2, TXNDC17, CDH3, AC027343.3, AGK-DT, SNRPB2, CD79B, EPN3, CSAG1, NFE2L1, AC125494.1, PPP1R3F, ANKRD36B, LINC00706, RN7SL570P, ZNF546, AC109322.1, ISLR, MDH1, ENSG00000254893, ENSG00000228799, LINC02166, TFIP11,
C5orf46, C8orf33, AC008750.5, ADGRA3P1, ERCC2, MOK, RBM12B, RNU6-968P, AC092590.1, ENSG00000216519, SRGAP3, AK5, DYNC2H1, ENSG00000274915, BTG1, DNTTIP1, CHST11, AP005202.2, ENSG00000212127, CHCHD2, ENSG00000254010, AC091979.2, RAC3, SNTB1, NSUN5,
TCP11L2, ENSG00000259319, CDK9, RP9P, BPNT1, MADD, PDE6B, ARHGEF11, GDAP2, SBNO1, OR13C8, MLLT10, MYL2, H3P9, TMEM245, ISY1-RAB43, AC024651.2, RBM23, FAABTP, ERMP1, LINC02142, LINC01470, AC009955.2, BCL9L, OR9G1,
AK7, COL4A4, NUDCD3, PARP8, DPH1, POMGNT2, ENSG00000231881, LINC02681, COMMD7, SNORD52, LHB, SCG2, C4BPB, RAB6B, EMSY, MFNG, EIF2B2, SH3BP5, GTF3C1, HPCA, BRI3BPP1, CTH, EBF1, RN7SL44P, ENSG00000254454,
ABCA7, RNF217, DLX4, SS18L1, MNAT1, ENSG00000282206, ENSG00000254406, CLPTM1L, PRKAR2A-AS1, PTGDS, KMT5B, ENSG00000280400, SYMPK, RNU6-371P, RNU6-858P, NCAN, TRDD3, P3H2-AS1, ENSG00000271537, NOP2, SNORD24, ZNF587, CYP51A1-AS1, MFAP2, RNA5SP304,
DPP9, USP35, GNG5, FBXL17, CDH10, ENSG00000263917, ABLIM1, OTUD5, HRAS, DPF1, CFAP263, USF3, AL135905.1, AL592494.2, SLC37A3, TP53BP1, LINC01508, SNORD105, NUP98, DPY19L2P1, CAMSAP2, AC090753.1, MKNK1, PPIH, LINC03048,
PRKCD, NUDT16L1, RNF41, NBPF19, RAB25, CDH13-AS2, RPL37AP9, RGMA, ANKRD20A11P, KLHDC3, CKLF-CMTM1, RNU5E-4P, FAM111B, ENSG00000268364, NRG2, ZIC4, UQCC4, MAN1A2, MIEF2, BDKRB1, PKMYT1, BHLHE40-AS1, PPP1R17, ZNF143-AS1, GLYATL1-AS1,
ENSG00000224629, MED20, MTCP1, TAFA5, EPO, LINC00383, PPP1CB, H3C6, PAFAH2, USP46, ENSG00000274949, LGALS8, TINCR, EBF2, MED9, ZNF791, ENSG00000279964, NUDT15, ENSG00000231376, EXTL1, ARGLU1, ENSG00000279482, ARRDC3, TAF8, FAM8A1,
DGKA, ENSG00000251405, VPS29, DNAJC13, SRPRB, AC080013.5, ZBED5, BEGAIN, POMGNT1, GRB2, AC091564.2, REEP4, TMEM38A, IRAG1, LDHA, LASP1, NT5M, CFAP43, ADRA2B, EXOC3L4, PHTF2, AC104985.1, ZNF628, RHOXF1P1, TENT5C-DT,
CAMKMT, DFFB, ENSG00000255104, ENSG00000257545, TPM3P9, GPR199P, CMC1, SALL2, AC007663.4, MCRIP1, FUT7, B9D2, GLUD2, POLR2J3-UPK3BL2, ENSG00000224579, ENSG00000250634, LINC02361, DYNLL2-DT, MIATNB, RN7SL359P, FSBP, MAGEF1, CNTNAP1, KIAA1191P1, ZNF185,
ENSG00000279673, MIR4503, CYLD-AS1, FAM117B, SNAP25-AS1, DAGLA, TMEM154, TP53TG5, RAB4A-AS1, ENSG00000272994, SCP2, ZNF470, ENSG00000258552, RNU1-6P, PSPN, LOC400627, SLC16A5, ATP6V1G2-DDX39B, DPY19L2P3, SLC6A8, LINC00601, AC016229.2, SDHA, CTRB1, ENSG00000272410,
AL445183.1, FBXO42, CTB-30L5.1, TSNAX, MYL3, SYAP1, ENSG00000223948, MRPS23, YAE1-DT, GMPS, CAMK4, NET1, C6orf47, MCEE, VSIG8, EIF2AK2, SLC39A1, TRPV4, CDYL2, RPL13, LINC00540, C1orf21, KC6, SPEG, CEP57,
USP24, CYTH2, DORIP1, AC026741.1, ENSG00000231079, AZI2, HAX1, RNF10, SSR4P1, AC034238.2, ENSG00000267322, HDAC4-AS1, ARL5C, MAX, PRDM9, OCLN, ZSCAN18, STMP1, ENSG00000273154, CDH13, PHACTR1, TMX2-CTNND1, MAPK15, AC135388.1, ENSG00000231292,
LRRN1, PCLO, AC078846.1, H3-3B, AC016773.1, TOGARAM2, LATS1, ENSG00000280046, LINC02590, SGSM2, TTK, CFAP20, ENSG00000244585, BCKDK, MYO1D, RAPGEF5, TOR4A, ALKBH4, ENSG00000280607, ENSG00000272772, AC127459.1, TDRD5, AKAP6, CD3D, NBDY,
MPP2, ITFG2, NADK2, LDHC, TFRC, SLC2A11, YIPF2, ARHGAP31-AS1, GLRA3, SH3D19, RNU6-431P, ENSG00000249519, PTPDC1, PLXDC1, ENSG00000279921, RNA5SP175, CDH2, ENSG00000261884, ARMCX5, TM2D1, UBE2K, AL139384.2, ENSG00000272297, SP140, CNTLN,
XKR4, DNAI3, TULP4, ENSG00000226856, CCNDBP1, NECTIN2P1, ERCC6L, FCGR2A, TMED3, SAMD10, EEF1A1P17, AC005392.1, IL1R1, C1orf174, ENSG00000279794, LYSMD3, HSD17B14, LINC01806, AC009961.1, ENSG00000218596, MRPL15, ENSG00000261423, MIR3178, RNY4P30, NEURL1B,
ZNF385A, SLIT3, ENSG00000266904, ARPP21, MAB21L4, TMPOP2, PPP2CA, CCDC39-AS1, MIR1245B, NREP, ENSG00000226570, ACBD3, HNRNPH1, PRKCH-AS1, CLDN2, PVRIG, GPR42, XBP1, NRG1, VMA22, AC092944.1, TSC2, IQGAP2, ACAD11, CUL3,
ZNF740, LOC102546299, AC115102.1, NACA4P, CCM2L, ATP5MK, YPEL3, LINC02003, JDP2, SLC47A1, ZHX1-C8orf76, ENSG00000241661, NEO1, AC010719.1, AFAP1L1, MT1E, CMAHP, ZNF320, RAB13, AC078909.1, TPX2, TENT5B, GPR6, DACT3-AS1, AC011511.3,
PNMT, SMG1P1, HTRA3, SQOR, LOC115308161, ENSG00000229204, SLC27A1, RPH3AL, NSMCE3, SLC2A1, SNORA59A, CDC20-DT, OSBPL6, EEF2, SLC60A2-DT, PPP1R14B, PRELID3A, AP4B1, RNA5SP222, CAB39L, MIR1258, ENSG00000165121, ENSG00000245662, NEFL, RCN2,
AF129408.1, PIGBOS1, ENSG00000278513, ENSG00000255439, CXCL12, ENSG00000237154, ZBTB7B, RNA5SP40, SCIRT, CCPG1, SPINT2, HDDC3, AC018761.2, PARS2, MRE11, SMARCA5, S100P, REXO2, U47924.1, RBBP4, FBXL8, LMNB1, ENSG00000248795, C12orf76, ZNF331,
AP001267.4, ENSG00000280132, CHM, BCL6B, CES3, ELL3, XRCC1, PPM1A, ENSG00000263963, LINC00339, DAG1, KLHL5, SNHG25, AC127521.1, APTX, AC015726.2, CDKL5, AJAP1, BOP1, CEL, TRIM29, AC093484.2, CASKIN1, SH3BGRL2, NOL7,
ENSG00000274823, MAP7D1, MIR924HG, WFDC12, ENSG00000227540, SLC5A9, PPM1D, FIRRE, ENSG00000175170, AL645608.1, ENSG00000279362, REEP3, RLN2, ENSG00000256566, RAB32, HOXA-AS3, SMU1, ENSG00000249400, RPS4XP5, ULK2, ENSG00000283010, AGR2, ENSG00000260404, ENSG00000228506, NRAS,
DZANK1, GARS1, PPP1R10, ENSG00000279758, SYTL1, FDFT1, ENSG00000261092, RNU7-195P, ENSG00000226819, SLITRK6, FAHD2B, CMAS, NUDT22, COPS8-DT, A2M-AS1, ENSG00000233529, MAGEL2, CSF2, ENSG00000224459, CALR, ENSG00000256906, PDIK1L, LINC01303, HES2, AC011815.2,
SERP2, PARD3B, AC015853.2, LOC102724159, CA10, AC136475.5, RILP, DCAF12, ENSG00000254887, ENSG00000250658, ENSG00000253852, SLC25A2, LINC00605, IFT80, CNOT11, ENSG00000280138, P2RY1, ENSG00000259275, H1-4, ENSG00000254275, SPRYD4, SNORA24, AC239803.1, SUPT6H, PLOD1,
RERG-AS1, FAM131A, GSEC, COL4A3, PRKG2, LINC02577, ENSG00000169093, GAB1, UNC5D, LAMP3, CEACAM8, CD96, ASAH2B, ENSG00000213160, DUX4L27, ENSG00000217004, VPS26B, SYNE1-AS1, HSPA1L, MIR6762, ENSG00000225807, SDR16C5, HPCAL4, ANKHD1-EIF4EBP3, CTR9
